NFIL3 (nuclear factor, interleukin 3 regulated) (part 2 of 3)
Homo sapiens, UniBind robust binding sites

Method: ChIP-seq peaks with a well-placed motif match, within 1000 bases of a transcription start site; from most of the collection's experiments

Genes with a site, most supported first, continued:
STK38L, PPFIBP1, REP15, ENSG00000255951, ENSG00000257599, LINC02387, AMN1, AMN1-AS1, ENSG00000256372, FGD4, YARS2, AC087588.3, ALG10, ALG10B, KIF21A, AC006197.2, GXYLT1, PPHLN1, ZCRB1, PUS7L, IRAK4, LOC100419293, SLC38A2, RPAP3, ENSG00000257433,
RND1, DRC2, RPL32P27, RHEBL1, ENSG00000258017, TUBA1A, DNAJC22, TMBIM6, BCDIN3D, SMARCD1, FAM186A, ATF1, SLC11A2, LETMD1, TFCP2, DAZAP2, SMAGP, AC068987.2, TMDD1, ENSG00000241146, AC068888.2, TNS2-AS1, ENSG00000258074, ENSG00000257808, AAAS,
PRR13, ENSG00000257379, PCBP2, ENSG00000273658, PCBP2-OT1, MAP3K12, TARBP2, AC023509.3, ATP5MC2, LINC03233, HOXC10, ENSG00000251151, ENSG00000273049, HOXC9, HOXC-AS1, ENSG00000258086, AC079313.2, ORMDL2, SARNP, DNAJC14, TMEM198B, MMP19, AC025162.2, ERBB3, ESYT1,
AC034102.6, MYL6, MYL6B-AS1, SMARCC2, AC073896.4, RNF41, PAN2, APOF, TIMELESS, RBMS2, NACA, MYO1A, NAB2, SHMT2, AC137834.2, R3HDM2, ARHGAP9, MARS1, MIR616, DDIT3, LOC128125814, TSPAN31, METTL1, EEF1AKMT3, ENSG00000257921,
AC025165.5, AC025165.4, LINC03235, GIHCG, SRGAP1, TBK1, HELB, AC022511.1, ENSG00000256678, ENSG00000289595, CPSF6, LGR5, RAB21, TBC1D15, ENSG00000236333, PHLDA1, ENSG00000257839, PPP1R12A, PPP1R12A-AS1, METTL25, CCDC59, RASSF9, DUSP6, AC010201.3, ENSG00000139323,
GALNT4, ENSG00000270344, POC1B-GALNT4, LINC01619, ENSG00000257512, NUDT4, UBE2N, SOCS2, SOCS2-AS1, CRADD, AC073655.1, NTN4, LINC02410, NEDD1, SLC25A3, APAF1, IKBIP, BLTP3B, GAS2L3, ARL1, AC063948.1, GNPTAB, DRAM1, NT5DC3, ENSG00000257327,
HSP90B1, TTC41P, MIR3652, TXNRD1, AC079385.2, ACACB, MVK, MMAB, FAM222A, AC084876.1, IFT81, ALDH2, MAPKAPK5, MAPKAPK5-AS1, ENSG00000292259, TRAFD1, PTPN11, OAS1, AC130895.1, MED13L, AC079384.2, ENSG00000290033, FBXW8, TESC, ENSG00000258285,
FBXO21, TAOK3, CIT, RPLP0, PXN-AS1, TRIAP1, GATC, RNF10, LOC128071547, C12orf43, TMEM120B, AC084018.2, PSMD9, ENSG00000256950, AC069503.4, DIABLO, ENSG00000257097, ENSG00000280138, VPS37B, ENSG00000280381, MPHOSPH9, MTRFR, SBNO1, SBNO1-AS1, MIR8072,
AC145423.3, TMED2, ENSG00000247373, DDX55, GTF2H3, EIF2B1, TCTN2, LOC105370047, ENSG00000279071, SCARB1, AC079949.3, LINC02418, AC055717.2, ENSG00000279650, STX2, ADGRD1, ENSG00000256151, AC131009.2, NOC4L, DDX51, ZNF605, ZNF891, ZNF10, ENSG00000256825, ZNF268,
MPHOSPH8, CRYL1, AL512652.1, EEF1AKMT1, XPO4, ENSG00000275689, SKA3, MRPL57, ENSG00000234685, ENSG00000262619, SPATA13, MIR2276, CPAP, NUP58, AL590787.1, RN7SL741P, AL160035.1, ENSG00000218198, USP12, RPL21, ENSG00000234772, ENSG00000275294, GTF3A, MTIF3, UBL3,
LINC00365, HMGB1, AL353648.1, FRY, ENSG00000237637, N4BP2L1, N4BP2L2, ENSG00000230300, STARD13-AS, STARD13, AL627232.1, ENSG00000234535, RFC3, CCDC169, CCDC169-SOHLH2, RFXAP, NHLRC3, ENSG00000215483, SLC25A15, SUGT1P3, ELF1, KBTBD6, KBTBD6-DT, KBTBD7, DNAJC15,
ENSG00000226519, SMIM2-AS1, TSC22D1, ENSG00000225727, NUFIP1, GPALPP1, GTF2F2, TPT1, ENSG00000170919, ENSG00000229303, LINC01198, AL359880.1, LINC00562, AL157369.1, ITM2B, LPAR6, FNDC3A, AL161421.1, RNU6-60P, CDADC1, ENSG00000288743, CAB39L, SETDB2, ENSG00000277752, ENSG00000176124,
DLEU2, ENSG00000275559, ENSG00000276089, ENSG00000233672, INTS6-AS1, NEK3, SUGT1, SUGT1-DT, MIR759, DIAPH3, TDRD3, ENSG00000237849, LINC00355, KLF5, RNY1P8, AL353660.1, AL139230.1, LMO7, RPL7P44, FBXL3, MYCBP2-AS1, OBI1, RBM26, RBM26-AS1, SPRY2,
GPC6, AL354811.1, DNAJC3, DNAJC3-DT, UGGT2, AL353581.1, ENSG00000234267, MBNL2, IPO5, ENSG00000280734, TM9SF2, ENSG00000234168, TMTC4, ENSG00000289594, ENSG00000229599, LOC107984588, LINC00460, LIG4, ENSG00000236053, COL4A2-AS1, RAB20, ING1, PRECSIT, AL442128.2, ARHGEF7,
AL353704.1, TUBGCP3, F7, PCID2, CUL4A, NBEAP5, PIP4P1, PNP, RPS26P9, RNASE3, RNASE2, RNASE8, HNRNPC, CHD8, AL161747.2, SALL2, TRAV17, ENSG00000211829, OR6J1, SLC7A7, PRMT5, PRMT5-DT, PSMB5, DHRS4, DHRS4-AS1,
DHRS4L2, DHRS4L1, AL136419.3, MDP1, ENSG00000260669, DHRS1, NOP9, SDR39U1, ENSG00000258744, FOXG1, ENSG00000257126, DTD2, ENSG00000203546, NUBPL, ENSG00000257155, AL352984.1, SPTSSA, EAPP, ENSG00000151327, RPL23AP70, NFKBIA, BRMS1L, AL162311.3, MBIP, AL132857.1,
AL121790.2, LOC100422334, SEC23A, SEC23A-AS1, GEMIN2, ENSG00000258671, MIA2, ENSG00000258828, DORIP1, ENSG00000258633, KLHL28, TOGARAM1, RPS29, RN7SL1, ENSG00000258568, ENSG00000278009, MIR6076, FRMD6, ENSG00000258537, RTRAF, TXNDC16, GPR137C, GNPNAT1, GNPNAT1-DT, AL139317.1,
ENSG00000258503, AL163953.1, SAMD4A, GCH1, SOCS4, WDHD1, LGALS3, FBXO34, FBXO34-AS1, PELI2, AL138995.1, NAA30, CCDC198, PSMA3, ENSG00000180189, ARID4A, TOMM20L, ENSG00000258658, TIMM9, KIAA0586, DAAM1, LRRC9, AL133299.1, PCNX4, PCNX4-DT,
PPM1A, SIX1, SIX4, TRMT5, SLC38A6, PRKCH-AS2, HIF1A-AS3, ENSG00000186369, AL390816.2, SGPP1, MTHFD1, GPX2, LINC02324, ENSG00000214759, ENSG00000259078, AL355076.2, PALS1, ARG2, ZFYVE26, AL133313.1, ZFP36L1, ACTN1, ACTN1-DT, EXD2, ENSG00000280073,
SRSF5, SMOC1, ENSG00000259033, COX16, PSEN1, PAPLN, MIDEAS, BBOF1, ENTPD5, ALDH6A1, LIN52, ABCD4, FCF1, AREL1, METTL5P1, PGF, AL049780.2, BATF, TTLL5, ERG28, AF111169.2, ENSG00000243225, MIR1260A, POMT2, GSTZ1,
AHSA1, STON2, RNU6-835P, ENSG00000258826, SPATA7, PTPN21, ENSG00000275198, CALM1, TTC7B-AS1, TTC7B-AS2, DGLUCY, LINC02287, LYSET, MOAP1, ENSG00000259066, OTUB2, ENSG00000258805, CLMN, LINC02292, SCARNA13, SNHG10, BDKRB2, ENSG00000258691, ATG2B, GSKIP,
RPL23AP10, CCNK, SETD3, MIR654, MIR300, MIR376B, MIR376A2, MIR376A1, ENSG00000258404, AL118558.3, ENSG00000289482, HSP90AA1, ZNF839, CINP, TECPR2, AMN, ENSG00000259515, EXOC3L4, EIF5, ENSG00000291313, MARK3, KLC1, AL583722.2, VESTAR, CLBA1,
TEDC1, GOLGA8IP, ENSG00000276141, ENSG00000290399, NIPA2, CYFIP1, SNRPN, NSMCE3, TJP1, RNU6-466P, ENSG00000262728, ARHGAP11A-SCG5, ARHGAP11A, EMC7, PGBD4, EMC4, NOP10, NUTM1, GOLGA8B, MEIS2, AC113146.1, FSIP1, LOC105370941, SRP14, SRP14-DT,
ENSG00000259409, BUB1B, CCDC9B, IVD, CHST14, RPUSD2, RAD51, RAD51-AS1, RMDN3, OIP5-AS1, NDUFAF1, MGA, MIR626, AC073657.1, JMJD7-PLA2G4B, JMJD7, AC020659.2, TMEM87A, GANC, HAUS2, LRRC57, ENSG00000285942, TTBK2, TMEM62, MAPDA,
LCMT2, TUBGCP4, ZSCAN29, CATSPER2P1, SERF2, ENSG00000262560, CTDSPL2, ENSG00000259595, TRIM69, SHF, AFG2B, SLC30A4, ENSG00000179362, SQOR, SHC4, EID1, DTWD1, FAM227B, RN7SL494P, RNA5SP395, TRPM7, LOC128092252, ENSG00000273674, MAPK6, LEO1,
MAPK6-DT, RPS13P8, ENSG00000259709, GNB5, ENSG00000259577, MYO5C, ATOSA, ENSG00000287500, LOC107983981, ENSG00000259301, RSL24D1, RAB27A, DNAAF4, DNAAF4-CCPG1, TCF12, ENSG00000260870, CGNL1, POLR2M, AC084781.1, GCNT3, ENSG00000273721, RORA, AC009560.1, ENSG00000291257, RAB8B,
CA12, USP3, HERC1, AC091231.1, ENSG00000243403, PDCD7, AC011939.2, ENSG00000289992, RAB11A, MAP2K1, SNAPC5, MIR4512, SNORD16, SNORD18A, ZWILCH, RPL4, LINC01169, SMAD6, SMAD3, SMAD3-AS1, RNU6-1, SKOR1-AS1, PIAS1, EWSAT1, GLCE,
AC026992.1, KIF23, KIF23-AS1, ENSG00000245750, AC026583.1, LINC02204, THAP10, LRRC49, ENSG00000243568, ARIH1, ENSG00000261423, ADPGK, ADPGK-AS1, NEO1, AC090826.2, ENSG00000260103, AC012435.3, ARID3B, ENSG00000275527, CLK3, AC100835.1, CSK, SCAMP2, FAM219B, SCAMP5,
PRMT2IP, SIN3A, AC105137.2, SNX33, IMP3, CIMAP1C, ENSG00000187812, ENSG00000291009, FBXO22, ISL2, RCN2, LOC105370906, ENSG00000214646, RPL21P116, CTSH, LOC100420205, STARD5, LOC105370921, EFL1, SAXO2, SNHG21, AC105339.6, WHAMM, RAMAC, WDR73,
ENSG00000286505, ISG20, RNU7-195P, ENSG00000259699, POLG, POLG-DT, TICRR, PLIN1, AP3S2, ARPIN, ARPIN-AP3S2, RN7SL346P, SEMA4B, NGRN, ENSG00000275674, CRTC3, LINC01585, RN7SL363P, PRC1, ENSG00000272888, CHD2, AC012409.1, NR2F2, NR2F2-AS1, ENSG00000259275,
ENSG00000261054, TTC23, LRRC28, MEF2A, SELENOS, ENSG00000260803, MPG, RAB11FIP3, STUB1, HAGHL, CIAO3, LMF1, SSTR5, SSTR5-AS1, UBE2I, AC120498.9, UNKL, UQCC4, JPT2, MAPK8IP3, AL031710.2, LINC00254, ENSG00000289722, TBL3, ENSG00000277602,
NTHL1, TSC2, E4F1, RNPS1, ENSG00000260778, ATP6V0C, ENSG00000259784, MIR3178, PRSS27, SRRM2, SRRM2-AS1, PRSS33, PRSS41, EIF1P4, FLYWCH1, AC004233.1, AC004233.2, TNFRSF12A, CLDN6, HCFC1R1, THOC6, LOC100128770, IL32, ZNF213, ZNF213-AS1,
ZNF200, LINC00921, ENSG00000290183, AC025283.2, ZNF174, ZSCAN32, ZNF597, TFAP4, HMOX2, NMRAL1, CDIP1, ZNF500, SEPTIN12, SMIM22, UBN1, C16orf89, HAPSTR1, EMP2, PRM3, LOC124900380, PRM2, SNN, ZC3H7A, GSPT1, U95743.1,
LINC02186, PARN, BFAR, NOMO1, AC136443.3, MIR3179-1, PDXDC1, ABCC6, AC136624.1, ABCC6P1, AC136618.1, TMC7, RNU6-1340P, LOC124903658, CCP110, GPRC5B, GP2, ACSM2A, ACSM1, THUMPD1, LYRM1, DCUN1D3, ERI2, AC005632.3, OTOA,
VWA3A, LOC105371129, ENSG00000260247, PLK1, SLC5A11, AC109449.1, IL4R, AC106739.1, IL21R, NUPR1, ENSG00000271495, SPNS1, ENSG00000261067, ENSG00000284685, AC009093.6, CDIPT, CDIPTOSP, AC120114.2, ASPHD1, PPP4C, GDPD3, CD2BP2, ENSG00000260219, ITGAL, AC116348.3,
ZNF688, AC002310.2, ENSG00000288983, ENSG00000280211, STX4, VKORC1, BCKDK, KAT8, AC135050.5, AC026471.4, ARMC5, AC026471.1, KRABD5, AC074050.3, SHCBP1, ORC6, ABCC12, LONP2, N4BP1, ENSG00000289119, LOC105371240, SYNAGE, ZNF423, TENT4B, LOC124903770,
AC007608.2, ENSG00000278909, LINC02168, AC009166.3, AC009166.1, TOX3, CHD9NB, CHD9, ENSG00000280392, MMP2, ENSG00000228695, CES1P1, CES5A, AC092140.1, OGFOD1, NUDT21, AC026461.3, MT1F, CPNE2, ENSG00000260148, PSME3IP1, AC009090.1, ENSG00000288753, KIFC3, USB1,
CFAP20, ENSG00000260927, ENSG00000246898, BEAN1-AS1, TK2, CMTM3, PDP2, MATCAP1, RIPOR1, AC027682.4, ACD, PARD6A, TSNAXIP1, RANBP10, PSKH1, SLC12A4, DUS2, DDX28, RNA5SP429, AC009137.1, ENSG00000260914, TMED6, ENSG00000259900, CYB5B, AC012321.1,
WWP2, AARS1, DDX19A, DDX19A-DT, RNU6-23P, RPS27P26, FCSK, COG4, SF3B3, CMTR2, LOC102723786, ENSG00000261348, ZNF23, ENSG00000247324, ZNF19, AC010547.2, TAT-AS1, AC009097.3, AP1G1, ATXN1L, ENSG00000279592, IST1, HPR, LINC01572, HCCAT5,
ENSG00000261227, FA2H, WDR59, ZNRF1, LDHD, AC099508.2, BCAR1, ENSG00000291051, TMEM231, AC025287.2, GABARAPL2, ADAT1, CPHXL, LOC112268165, MAF, CMC2, CENPN, ENSG00000286221, ENSG00000260213, BCO1, GAN, ENSG00000289067, COTL1, ZDHHC7, COX4I1,
MTHFSD, FLJ30679, FBXO31, MAP1LC3B, ENSG00000260420, AC134312.6, ZFPM1, ZC3H18, ENSG00000289151, SNAI3, CTU2, PIEZO1, CDT1, ENSG00000256982, ZNF778-DT, ANKRD11-AS2, ENSG00000287351, CDK10, LINC02166, CENPBD1P, AFG3L1P, DBNDD1, URAHP, DOC2B, ENSG00000183688,
GLOD4, MRM3, TIMM22, CRK, PITPNA, PRPF8, AC130343.2, SERPINF1, HIC1, PAFAH1B1, CLUH, RAP1GAP2, OR1E2, ZZEF1, CYB5D2, ENSG00000263219, RN7SL774P, GGT6, PELP1, PELP1-DT, ARRB2, CHRNE, PFN1, MIR6864, MIR6865,
INCA1, ZNF594, ZNF594-DT, RABEP1, DHX33, ENSG00000262099, TEKT1, ENSG00000215067, RNASEK, BACC1, PHF23, GABARAP, ENSG00000279641, ELP5, CTDNEP1, NEURL4, PLSCR3, TMEM256, ENSG00000262481, CHRNB1, EIF4A1, ENSG00000264772, CD68, MPDU1, MPDU1-AS1,
FXR2, WRAP53, KDM6B, CNTROB, TRAPPC1, ENSG00000279174, AC129492.2, SNORD118, MIR4521, BORCS6, ENSG00000271002, AURKB, CTC1, RANGRF, KRABD2, AC135178.4, RPL26, ENSG00000263809, ENSG00000288750, NDEL1, MYH10, GAS7, SCO1, ADPRM, ENSG00000237057,
ZSWIM7, CENPV, CCDC144A, ENSG00000266302, AC104024.3, SMCR8, TOP3A, PRPSAP2, ENSG00000289213, SLC5A10, MFAP4, AC115989.1, ENSG00000262681, USP22, KSR1, ENSG00000263788, AC061975.4, TNFAIP1, IFT20, AC015917.2, FOXN1, SUPT6H, SDF2, RPL23A, SNORD42B,
AC010761.5, FAM222B, NUFIP2, GIT1, SSH2, AC023389.1, NSRP1, AC104984.2, hsa-mir-423, MIR423, MIR3184, TMIGD1, CPD, AC005562.1, ENSG00000248121, ENSG00000290395, AC138207.4, NF1, MIR4733, MIR4733HG, RAB11FIP4, UTP6, RHOT1, LNCMB1, ENSG00000265293,
H2BN1, TMEM98, CCT6B, ZNF830, AC022706.1, SLFN12, PEX12, AP2B1, TAF15, AC015849.2, AC015849.4, LOC101927369, ZNHIT3, DUSP14, AC243571.2, DDX52, YWHAEP7, SOCS7, PCGF2, PSMB3, CWC25, MIR4727, RDM1P5, RPL19, FBXL20,
AC005288.1, STARD3, GRB7, ORMDL3, PSMD3, THRA, CDC6, RARA, RARA-AS1, IGFBP4, CCR7, ENSG00000264488, KRT10-AS1, KRT23, KRTAP3-4P, KRTAP3-1, KRTAP2-3, TBC1D3P7, KRT17, HAP1, KLHL10, KLHL11, ODAD4, CNP, KAT2A,
AC099811.4, STAT5A, STAT5B, STAT3, RNU7-97P, ATP6V0A1, HSD17B1P1, HSD17B1, HSD17B1-AS1, MLX, WNK4, PSME3, LINC00671, G6PC1, LOC124900400, VAT1, RND2, TMEM106A, LOC124904138, ENSG00000279602, ARL4D, HDAC5, TMUB2, ASB16-AS1, RUNDC3A,
ENSG00000267634, GFAP, KIF18B, ENSG00000267334, AC015936.2, NMT1, DCAKD, MIR6784, PLEKHM1, ENSG00000291175, KANSL1, KANSL1-AS1, ENSG00000291018, WNT3, MIR5089, CDC27, KPNB1, KPNB1-DT, SP2, ENSG00000264920, PNPO, ENSG00000234494, ENSG00000263798, PRR15L, CDK5RAP3,
COPZ2, MIR152, AC091179.1, CALCOCO2, ATP5MC1, AC006487.2, SPOP, FAM117A, KAT7, ENSG00000249176, DLX4, COL1A1, LRRC59, AC005921.2, ENSG00000278963, SPAG9, NME1-NME2, NME1, MBTD1, UTP18, HLF, ENSG00000263096, TMEM100, AKAP1, AC007114.2,
MSI2, ENSG00000286732, MSI2-AS1, MKS1, LOC105371841, MTMR4, ENSG00000289147, LOC124904154, ENSG00000290039, RAD51C, PRR11, SKA2, ENSG00000265313, DHX40, CLTC, AC091271.1, RNFT1, RNFT1-DT, APPBP2, ENSG00000259349, BCAS3, METTL2A, AC005972.3, TACO1, PSMC5,
FTSJ3, SMARCD2, ICAM2, PECAM1, ENSG00000265982, ENSG00000291117, GNA13, PITPNC1, NOL11, C17orf58, AMZ2, AC005332.1, WIPI1, PRKAR1A, ENSG00000267471, ENSG00000288605, ENSG00000227036, CPSF4L, LINC00469, RAB37, FDXR, RNU6-362P, ENSG00000270993, TRIM80P, SLC16A5,
MRPS7, GGA3, MIF4GD, MIF4GD-DT, RECQL5, SAP30BP, AC087289.5, EXOC7, RNF157-AS1, FOXJ1, RNF157, SPHK1, AC015802.1, LOC122455342, SEC14L1, SEPTIN9, TNRC6C, CYTH1, USP36, TIMP2, CEP295NL, AC100788.1, LGALS3BP, CBX8, AC100791.2,
SLC26A11, SGSH, RNF213, ENSG00000290024, ENSG00000280351, AC127496.2, BAIAP2-DT, PVALEF, CEP131, TEPSIN, NDUFAF8, ENSG00000185168, TMEM105, RENO1, ACTG1, MCRIP1, P4HB, ENSG00000278876, AC129510.1, ENSG00000279744, QTGAL, USP14, CLUL1, AP001178.3, YES1,
ENSG00000266575, NDC80, METTL4, ENSG00000262001, AP005203.1, ZBTB14, L3MBTL4, LOC124900409, PTPRM, LOC124904242, RAB12, MTCL1, GACAT2, NDUFV2, ENSG00000265257, NDUFV2-AS1, RNA5SP450, AP001109.1, CHMP1B, ENSG00000266955, ANKRD62, LOC100533852, ENSG00000280302, ENSG00000289550, SPIRE1,
CEP76, PSMG2, ENSG00000267239, RNMT, MIMS1, RNU6-316P, ENSG00000283294, AC015878.2, ESCO1, ENSG00000265758, AC027449.1, RBBP8, AC090912.1, MIR4741, CABLES1, AC011731.1, SLC35D4, TTC39C, TTC39C-AS1, ZNF521, CHST9, CDH2, DSC2, ENSG00000265888, TTR,
DSG2-AS1, RNF138, ENSG00000265008, DTNA, ENSG00000289867, ZNF396, RPRD1A, MIR5583-1, MIR5583-2, PIK3C3, SETBP1-DT, SLC14A2, ENSG00000279366, ZBTB7C, RNA5SP456, CTIF, ENSG00000279629, DYM, C18orf32, AC100778.3, MIR1539, ENSG00000266997, CXXC1, MAPK4, MBD2,
TXNL1, LMAN1, PIGN, ZCCHC2, BCL2, VPS4B, SERPINB8, LOC105372165, RTTN, LOC105372180, SOCS6, RPS2P6, ENSG00000278971, ENSG00000235297, PTGR3, ZNF516-DT, ENSG00000266256, ENSG00000276397, CCND3P2, AC027575.2, CTDP1, CTDP1-DT, AC068473.5, SLC66A2, HSBP1L1,
ADNP2, ENSG00000282508, SHC2, RNF126, AC004156.1, ENSG00000267530, LOC101928450, CFD, ARID3A, AC005379.1, TMEM259, RNU6-2, ABCA7, ARHGAP45, GPX4, ATP5F1D, ENSG00000279488, NDUFS7, REEP6, PCSK4, TCF3, AC012615.1, MKNK2, TIMM13, AC092068.1,
SGTA, ZNF555, ZNF57, NFIC, SMIM24, PIP5K1C, TJP3, APBA3, MRPL54, ZFR2, ZBTB7A, TMIGD2, PLIN4, LRG1, ENSG00000267385, AC005339.1, TICAM1, FUT6, LOC101928844, RFX2, CLPP, AC011491.3, ALKBH7, ENSG00000268742, TRIP10,
GPR108, TRAPPC5, CLEC4GP1, MAP2K7, AC010336.1, ELAVL1, ENSG00000289255, ENSG00000167774, RPS28, NDUFA7, ANGPTL4, RAB11B, MIR4999, RAB11B-AS1, MARCHF2, ZNF414, ADAMTS10, ZNF266, ENSG00000287275, ZNF426, ZNF426-DT, ZNF121, ZNF561, ZNF561-AS1, ZNF562,
SHFL, AC020931.1, MRPL4, AC011511.3, ICAM4, ICAM5, CDC37, MIR1181, PDE4A, ILF3, ILF3-DT, HIKESHIP2, ENSG00000267174, SWSAP1, AC024575.1, ECSIT, CNN1, ELOF1, ZNF627, ENSG00000289985, ZNF440, ZNF439, ZNF69, ENSG00000214189, ENSG00000290812,
ENSG00000213297, ZNF625, ZNF44, ZNF709, ENSG00000269755, DHPS, ENSG00000285589, GET3, HOOK2, RNASEH2A, MAST1, DNASE2, AC020934.2, FARSA-AS1, FARSA, RAD23A, ENSG00000279044, IER2, AC011446.3, ENSG00000267598, BRME1, CC2D1A, RFX1, AC022098.4, C19orf67,
LOC124904642, NDUFB7, TPM4, ENSG00000279198, AP1M1, AC020911.3, EPS15L1, ENSG00000289330, C19orf44, TMEM38A, SMIM7, ENSG00000268790, ENSG00000269095, BST2, BISPR, COLGALT1, FCHO1, B3GNT3, JAK3, ENSG00000279172, RAB3A, AC005759.1, LRRC25, AC010335.1, KXD1,
REX1BD, CRTC1, COPE, DDX49, NR2C2AP, AC092067.1, TSSK6, NDUFA13, ENSG00000258674, ATP13A1, ZNF682, ZNF90, ZNF486, ZNF737, ZNF626, ENSG00000269110, ENSG00000280171, ZNF431, ZNF708, ZNF738, ZNF493, ZNF429, ZNF100, ENSG00000269837, ZNF91,
POP4, AC008798.2, URI1, AC008507.2, CEP89, FAAP24, AC008738.6, AC008738.3, AC008738.5, CEBPG, LSM14A, GARRE1, ZNF181, AC020910.5, GRAMD1A, ENSG00000269303, HPN-AS1, ENSG00000285526, FXYD3, ENSG00000221857, FXYD1, ENSG00000279619, HAMP, DMKN, TMEM147,
TMEM147-AS1, HAUS5, HAUS5-DT, RBM42, IGFLR1, U2AF1L4, ENSG00000188223, PSENEN, ENSG00000267120, LIN37, ARHGAP33, NFKBID, ZNF146, ZNF565, ZNF790-AS1, ZNF585A, ZNF585B, ZNF527, ZNF540, ZNF571, C19orf33, ENSG00000267375, ECH1, RINL, ZFP36,
MIR4530, EID2B, AC011500.3, EID2, ENSG00000269460, ENSG00000187534, PSMC4, ZNF546, CCNP, AKT2, BLVRB, SPTBN4, ITPKC, COQ8B, CYP2A6, HNRNPUL1, TMEM91, ENSG00000255730, EXOSC5, BCKDHA, AC011462.3, AC011462.2, DMAC2, RPS19, ZNF574,
ENSG00000289115, DEDD2, CIC, CXCL17, ENSG00000213904, ZNF575, SMG9, ZNF155, ZNF230, ZNF230-DT, ZNF227, ENSG00000236807, LOC124900431, APOC1P1, APOC2, CLPTM1, AC011481.1, ENSG00000267346, FOSB, GIPR, ENSG00000279407, MYPOP, NANOS2, CCDC61, IGFL4,
SLC1A5, ARHGAP35, ZC3H4, CCDC9, AC008532.1, SULT2A1, PLA2G4C, CARD8, ZNF114, ENSG00000268186, LMTK3, SULT2B1, SEC1P, CA11, FGF21, PPP1R15A, NUCB1, DHDH, GYS1, RUVBL2, RN7SL708P, SNRNP70, PPFIA3, C19orf73, DKKL1,
RPL13A, RPS11, PRRG2, NOSIP, SCAF1, AP2A1, MED25, TBC1D17, AKT1S1, VRK3, ZNF473, KCNC3, JOSD2, ACP4, C19orf48P, KLK6, KLK10, ETFB, LIM2, ENSG00000269388, LINC01530, ZNF350, ZNF615, ZNF614, ZNF836,
ENSG00000267827, AC010320.1, PPP2R1A, ZNF766, ZNF480, AC010320.3, ZNF808, ZNF83, ZNF888, ENSG00000269646, ZNF321P, ZNF845, ZNF765, ENSG00000270347, ENSG00000238150, MYADM, ENSG00000224579, EPS8L1, PPP1R12C, AC010327.8, AC010327.5, AC010327.7, HSPBP1, BRSK1, TMEM190,
AC020922.3, UBE2S, NAT14, ZNF524, ZNF580, CCDC106, EPN1, ZNF444, ZIM2, ZNF805, ZNF543, ZNF304, AC005261.2, ZNF547, TRAPPC2B, ENSG00000268133, ZNF548, ENSG00000269533, ZNF549, ZNF550, ZNF211, ZNF587, ZNF256, LOC124904784, ZNF274,
RPS5, MIR4754, SLC27A5, AC012313.9, RPL23AP79, TRAPPC12, ADI1, LOC124907725, RNASEH1, RNASEH1-DT, ENSG00000286905, COLEC11, AC010907.2, RSAD2, ENSG00000242136, ADAM17, ENSG00000271855, AC104794.3, KLF11, NOL10, RN7SL832P, SLC66A3, ROCK2, GREB1, AC106875.2,
MIR3681HG, RAD51AP2, VSNL1, WDR35, WDR35-DT, AC023137.1, LDAH, AC010872.2, AC012506.2, UBXN2A, SF3B6, FAM228B, DNAJC27, DNAJC27-AS1, ABHD1, TCF23, MPV17, GTF3C2, GTF3C2-AS2, EIF2B4, SNX17, ZNF513, CCDC121, GPN1, BABAM2,
RBKS, TRMT61B, YPEL5, LCLAT1, CAPN13, SLC30A6, SLC30A6-DT, BIRC6-AS2, TTC27, SULT6B1, CEBPZOS, NDUFAF7, CEBPZ, ATL2, AC016995.1, LINC02613, ENSG00000271443, GALM, TTC39DP, GEMIN6, MAP4K3, MAP4K3-DT, AC009413.2, EML4, EML4-AS1,
MTA3, LINC01819, ZFP36L2, LINC01126, THADA, PLEKHH2, ABCG5, ABCG8, LRPPRC, ENSG00000288707, ENSG00000219391, PREPL, CAMKMT, LINC01820, RHOQ, ATP6V1E2, CRIPT, PIGF, BCYRN1, MSH6, FBXO11, LOC100506235, LOC105374593, RNU4-49P, ACYP2,
ENSG00000289065, SPTBN1, ENSG00000289606, ENSG00000233723, BCL11A, ENSG00000212978, DEMA1, AC016727.3, FAM161A, ENSG00000289247, CCT4, MDH1, WDPCP, ENSG00000288932, LINC02579, SERTAD2, AC007880.1, SLC1A4, RAB1A, SPRED2, AC007403.1, PNO1, DNAAF10, PPP3R1, PPP3R1-AS1,
AC017083.1, ENSG00000283586, NFU1, GMCL1, SNRNP27, MXD1, SNRPG, AC007881.4, ZNF638, ENSG00000289615, LOC124900538, EXOC6B, ALMS1P1, ENSG00000204872, DUSP11, STAMBP, DGUOK, DGUOK-AS1, SLC4A5, DCTN1, WBP1, MOGS, AC005041.5, PCGF1, TLX2,
DOK1, LOXL3, LINC01291, LINC01293, EVA1A, LOC124906195, SUCLG1, ENSG00000289076, AC022210.2, LINC01964, AC062037.3, GGCX, VAMP8, VAMP5, CHMP3, CYTOR, ENSG00000284879, ENSG00000288734, EIF2AK3, EIF2AK3-DT, RPIA, LSP1P4, CYP4F32P, FAM95A, FAHD2A,
AC021188.1, NCAPH, NEURL3, LOC105373496, SEMA4C, FAHD2B, ENSG00000279791, ACTR1B, LOC124900516, TSGA10, LIPT1, ENSG00000273155, CHST10, LINC01849, CNOT11, MAP4K4, IL1R2, IL1R1, IL1R1-AS1, SLC67A2, MRPS9, MRPS9-AS2, AC012360.2, TSLIG2, ENSG00000272994,
FHL2, LINC02946, SULT1C4, ENSG00000271284, RANBP2, CCDC138, NPHP1, ENSG00000227992, MIR4435-2HG, AC017002.6, ENSG00000237753, ZNG1B, RABL2A, RPL23AP7, SLC35F5, DBI, C2orf76, SCTR-AS1, PTPN4, RALB, RNU4ATAC, ENSG00000265451, CLASP1, NIFK-AS1, TSN,
IWS1, WDR33, AMMECR1L, AC012306.2, POTEF, MED15P9, CCDC74B, PLEKHB2, SMPD4BP, MZT2A, CCDC74A, NBEAP2, MAP3K19, G3BP1P1, DARS1, DARS1-AS1, ENSG00000237939, KYNU, LOC124900532, EPC2, MMADHC, MMADHC-DT, ARL5A, AC079790.1, GALNT13,
MTND5P30, MTND4P28, HEBP2P1, PKP4-AS1, MARCHF7, CD302, AC009961.4, LINC01806, ENSG00000226121, IFIH1, GCA, AC019197.1, SCN2A, CSRNP3, TTC21B, ENSG00000236107, SCN1A, RN7SKP152, SCN9A, NOSTRIN, DHRS9, PPIG, PHOSPHO2, CFAP210, ENSG00000213160,
SP5, LINC01124, ERICH2, ENSG00000234350, TLK1, HAT1, DLX1, ENSG00000232788, PDK1, ENSG00000225205, LINC01960, RNU6-1290P, ATF2, MIR933, AC096649.1, ATP5MC3, ENSG00000289349, MIR3128, LOC124906145, ENSG00000237655, IFT70A, PDE11A, RBM45, OSBPL6, CHROMR,
ENSG00000237298, ZNF385B, CWC22, MIR4437, ENSG00000289389, PDE1A, DUSP19, AC093639.2, CALCRL, TFPI, ASNSD1, ASDURF, ENSG00000286165, OSGEPL1, OSGEPL1-AS1, ORMDL1, AKAP19, INPP1, MFSD6, NAB1, AC006460.2, NABP1, ENSG00000288900, CAVIN2, ENSG00000233766,
ENSG00000213946, ENSG00000226242, LINC01827, SLC39A10, STK17B, PGAP1, ANKRD44, ENSG00000225979, MOB4, HSPD1, SATB2, C2orf69, LOC101927687, SPATS2L, RNY4P34, CLK1, NIF3L1, PPIL3, CFLAR-AS1, CASP10, ENSG00000289698, TMEM237, AC007279.2, ALS2, SUMO1,
AC064836.4, ICA1L, CARF, WDR12, NBEAL1, LOC100287498, ZDBF2, FASTKD2, MDH1B, KLF7, MIR7845, AC096772.1, MIR4775, AC007038.2, ENSG00000288732, CPS1-IT1, IKZF2, AC079610.1, FN1, ENSG00000230695, ENSG00000237525, LINC00607, AC122136.1, XRCC5, ENSG00000279348,
ENSG00000233143, CATIP, SLC11A1, USP37, CNOT9, STK16, GLB1L, AC114803.1, CHPF, TMEM198, SLC4A3, LOC124908064, MOGAT1, ENSG00000278083, SCG2, SERPINE2, CUL3, ENSG00000289265, RHBDD1, ENSG00000290086, AGFG1, SCYGR3, SLC19A3, CCL20, CAB39,
RNU1-93P, ARMC9, NPPC, EFHD1, ATG16L1, SAG, UGT1A12P, UGT1A1, ENSG00000280744, AGAP1, AGAP1-IT1, PER2, ENSG00000283635, ENSG00000286307, HDAC4, HDAC4-AS1, NDUFA10, CAPN10, CAPN10-DT, AGXT, PPP1R7, PASK, HDLBP, SEPTIN2, ENSG00000289556,
ZCCHC3, TRIB3, FAM110A, RAD21L1, SDCBP2, SDCBP2-AS1, SIRPG-AS1, LOC100289473, ITPA, ENSG00000289494, CDC25B, AL133396.2, TMEM230, CDS2, PCNA, SHLD1, FERMT1, HSPBAP1P1, TMX4, ENSG00000229766, MKKS, SLX4IP, AL050320.1, BFSP1, DSTN,
SNX5, MGME1, ENSG00000218902, SEC23B, SMIM26, ENSG00000284776, LINC00652, LCDR, XRN2, AL117332.1, ENSG00000233492, LOC284788, LOC124904965, ENSG00000286117, ENTPD6, ENSG00000279322, NINL, ENSG00000236542, ENSG00000175170, AL078587.2, MCTS2, HM13-AS1, RNU6-384P, AL110115.2, ID1,
ENSG00000289875, TPX2, ENSG00000289492, RNA5SP481, TM9SF4, LOC101929698, CBFA2T2, EIF2S2, AL031668.2, AHCY, CDC42P1, ENSG00000231795, TP53INP2, ACSS2, TRPC4AP, PROCR, FER1L4, CPNE1, RBM12, RBM39, ENSG00000289872, LOC124904972, PHF20, RAB5IF, RBL1
